Tenorio syndrome
Homo sapiens, GenCC gene-disease validity submissions

Identifier: MONDO:0014553

Genes (1):
- RNF125 (ring finger protein 125): limited (autosomal dominant, Ambry Genetics); strong (autosomal dominant, Genomics England PanelApp); strong (autosomal dominant, Labcorp Genetics (formerly Invitae)) PMID:25196541 PMID:34196401; limited (autosomal dominant, G2P) PMID:25196541 PMID:34196401; 1 more
